Organism: Homo sapiens
Source: ChEA3 tissue library, circulatory
Content: genes co-expressed with the factor in samples of this tissue

Co-expressed genes (300):
AADAT, GS1-124K5.12, TAF1A, FAM86JP, HNRNPA1P33, RP11-62J1.3, ERICH6, DUX4L37, PMS2P4, NECTIN4, DBIL5P, APTX, OGFOD1, SLC25A17, TSPAN1, RP11-637O19.3, POLR3F, SNRPCP3, ACTRT3, RAB41, C12orf56, GPN3, RP11-201K10.3, CLDN22, ACTG1P20,
GAPDHP14, MISO1, MAGOH3P, RP11-766H1.1, RP11-1018J11.1, AC010547.9, AKAP17BP, LILRP1, ACSBG2, DENND10P1, MDGA2, KRT18P28, DCAF13P1, TRIM60P14, EEF1E1P1, RPF2P1, HMGN2P6, RP11-213G2.5, OSTCP6, IGHV3-16, RP11-83M16.3, RP11-142C4.4, DUTP1, SORCS3, HMGB1P26,
RP11-156F23.2, C14orf39, RP11-51L5.3, PAICSP3, SEPTIN7P4, GNG5B, RP11-90E9.1, DNAJA1P1, SUMO2P20, SSC4D, SPAG11A, RP1-309K20.6, RBISP1, CTD-2666L21.1, GLULP6, DSG4, SDAD1P3, MED28P8, RP11-321L2.3, RP11-429P7.1, OR4F4, CTD-3131K8.1, NLRP13, RP11-84C10.1, OR11K2P,
RP11-170L3.7, SEPTIN14P1, AP000275.64, ARL2BPP6, SEPTIN14P24, AC011998.2, SHLD2P3, OR4F5, RP11-486M3.2, RP11-359P18.1, TPTE, CTB-1144G6.5, RP11-552J9.9, AP000593.5, CH17-39B16.1, OR5AZ1P, HMGN2P19, RBMS2P1, RPL18AP7, RP11-812E19.5, THAP12P5, CTC-523E23.10, OR4F17, ABCD1P2, FDPSP3,
XXBAC-BPGBPG24O18.1, AD000091.3, RPL23AP29, UBE2NP1, RP11-651P23.2, NPM1P28, AC009263.2, RPS26P6, RPS7P13, MTND2P31, SEPTIN7P5, COX6A1P3, HMGB1P42, RP13-228J13.5, CELA3A, AC092573.2, RP11-1166P10.6, RNASEH1P2, RP11-42O15.2, TUBBP5, TBC1D26, AC073465.1, RP11-760D2.13, CYP51A1P1, RP3-455H14.1,
SPCS2P3, OXT, GLRXP3, ATP6V0E1P2, SDAD1P2, USP8P1, HMGB1P48, TUBAP4, MED15P7, HNRNPA1P73, C4orf50, RP11-144O23.8, SLC25A5P4, HNRNPDLP2, NANOGNB, RAD51L3-RFFL, RP11-809H16.3, RPL21P71, RPL5P33, CTD-3145H4.1, RP11-136I13.1, ERHP1, HAUS1P2, RPL12P14, RP11-77G22.2,
RP11-1084J3.1, ZNF214, SLC66A1LP, ORC5, RPLP0P7, NDUFAF4P2, KRT18P7, TMPRSS15, RP11-744K17.8, RPL23AP85, ATP5MGP3, EIF4EP5, AP1B1P1, RP11-573G6.2, GAPDHP31, RP11-114F3.2, BCAP31P1, TPTE2, PKD1L3, RP5-837M10.1, VDAC1P2, PRSS55, CTC-512J14.5, AC006116.27, CTD-2161E19.1,
RP11-400K9.2, GRM5, RP11-500M8.6, RDH8, SAMD15, RP11-198M15.1, RP11-1021N1.1, ZFP69, RPS7P5, KRT18P37, RP11-382N13.3, LACTB2, TRMT61B, RHOQP2, RANP1, RP11-101E3.5, KLF17, RP11-697N18.2, RP11-1012A1.4, RPL36P16, RPS3AP14, RP11-448N11.2, RPL26P30, GRAMD4P7, RP11-665C16.1,
RP11-560B16.5, CENPS, RP4-764D2.1, TPT1P14, NPM1P45, PRH1-PRR4, SLC25A5P5, CLCN3P1, RIBC2, RP11-1221G12.2, CD46P1, RP11-417L14.1, OSTCP2, ALDOAP1, RPS3AP32, RP11-384C12.1, PTGES3L-AARSD1, AC108039.1, GAPDHP76, UBA52P3, NELL1, RPL21P110, RPL26L1, RP13-926M18.1, SLC6A2,
RP11-379B18.1, PSMD12P1, TPI1P2, RP3-406A7.3, SLC25A14, ST13P21, RP11-1072C15.1, SUMO1P4, H2AZP3, GLRA2, RP11-449L13.2, RPL7P56, RPL13AP17, PSAT1P1, ZP2, RP11-318A15.7, CNOT7P1, CTA-313A17.3, AC105402.2, AF196972.4, ST13P12, TIMM8A, RP5-878I13.1, TAGLN2P1, THAP9,
EEF1GP4, STMN1P1, PSMD8P1, RP11-254G11.1, WTAPP1, RPL26P37, RP11-333A23.1, RPS12P28, GBA1LP, MYL6P3, RPL7P24, KRT18P55, GLRX3P2, RMDN2, RP11-456J20.1, SNX6P1, RP11-123M21.2, RP11-669B18.1, PRMT8, GPX6, SAXO2, RP11-522B15.6, PSMC1P11, RP11-477G18.1, RP11-477G18.2,
ZHX1-C8orf76, RP11-447H19.1, GPR75-ASB3, RP11-463D19.2, RPS23P1, FUNDC1, VPS26AP1, RPL13AP23, RP11-56B16.2, DADB-127H9.10, AC002056.3, CLIC1P1, BEX5, RP11-681N23.1, RPL3P12, AC013264.1, RRM2P3, ATP8A2P3, HNRNPA1P58, XAGE5, TXNDC9, CTB-95D12.1, PTGES3P3, PCMT1, RP11-421N8.1

Transcription factor: ZFP69B (ZFP69 zinc finger protein B)
